CAMTA1 (calmodulin binding transcription activator 1)
Homo sapiens, ChEA3 tissue library, urinary

Content: genes co-expressed with the factor in samples of this tissue

Co-expressed genes (300):
SELENOK, EIF1B, LSM6, IFTAP, SVBP, MRPL1, SYF2, MICOS10, SMIM20, HSPE1, ARL3, NDUFB6, HPF1, PARK7, SUMO1, BEX2, PPIG, KGD4, EIF5B, NDUFC1, DPY30, AK6, POLR3GL, CISD2, DYNLT2B,
TPRKB, C1D, MORN2, ZC3H15, MRPS21, LSM3, ARL13B, PPID, CFAP36, NDUFAF4, TMA7, CIRSR, SS18L2, CWC27, ZCRB1, CFDP1, SNRNP27, SPCS2, ATP5MG, BCAS2, PYURF, SELENOH, MTX2, C1orf50, CMC1,
SNRPB2, BEX3, COPS9, NDUFA6, ATP5IF1, NOAZFP, GCSH, COXFA4, NDUFAF2, PTRHD1, C1orf56, JAGN1, GTF2A2, ING2, PRPF38B, MED19, NDUFC2, COX5A, ENY2, BEX1, NFU1, ATP5MJ, NDUFA12, RWDD1, BEX4,
COX7A2L, C1orf52, NUDT17, NDUFB8, MRPL22, ATP5MC3, APOO, CUTA, SSB, PDCL3, CENPS, SARNP, HMGN5, SF3B6, MRPS14, DNAJC8, RP9, PIN4, ANAPC11, NDUFS5, CZIB, MAGOH, SNRPG, MRPL47, H3-3A,
RBX1, GAR1, UBE2E2, MRPL21, SMDT1, RP11-452N17.1, ZNF428, CCDC34, WBP4, EEF1E1, CHCHD1, RPL36AL, RPL22, C1orf54, ZCCHC10, CCDC12, NUDC, TBCA, GTF3C6, SNRPF, LSM5, COPS4, EMC6, NDUFS3, NDUFB4,
FKBP3, CFAP210, CISD1, COA5, TCEAL2, NDUFS6, ISCA2, CCDC181, THOC7, TCEAL4, GABARAPL2, PET100, SEC61B, OSCP1, MEAF6, ANAPC10, AC093142.2, GNG5, UFSP2, PTPMT1, TMEM18, CCDC25, SCAND1, DNAJC19, MIX23,
MAGEF1, CDC26, ZNF830, METTL5, ZNF511, UPF3B, SAP18, C2orf76, FUNDC2, HINT1, SNRPE, MRPS9, HMGN3, DYNLT1, ACP1, NSL1, TIMM8B, NDUFAB1, CCDC112, CAMLG, SNAPIN, ZCCHC17, NGDN, CNBP, IFT57,
GADD45GIP1, POLR2F, RPS14, TMSB15A, ZBED11, RPS27A, SERF1A, LSM7, MRPS18C, COMMD6, HIGD2A, DGUOK, BMPR1B, UBXN1, PSMB6, MORF4L1, SUPT4H1, RPL10AP6, ATP6V1G1, NCBP2AS2, RNF7, CUEDC2, MRPL53, MRFAP1, TXNL4A,
MAIP1, RP11-80H18.3, RDH14, TRMT112, RPL26L1, NDUFB9, ANP32E, MRFAP1L1, TIMM13, RP4-635E18.9, NDUFB3, TAL2, SRP14, ANAPC13, TOMM6, FAU, LSM10, MFF, TUBB2B, COX5B, NDUFA7, GGPS1, SLC25A4, TMEM160, PARL,
HOXD1, CCDC59, RPF1, ATP5PF, CRIPT, TEX30, CTD-2021K4.1, XPA, RTRAF, CGRRF1, POLE4, LCMT1, UQCRH, TTF1, SEC62, RBM34, CWC22, UXT, HMGB1P31, FAHD2A, KLHDC9, RP11-20O24.4, ESF1, PTS, HNRNPDL,
RPS23, RBP1, ZSWIM7, TOMM5, TMEM223, KCNJ3, POMP, CETN2, MED10, DEMA1, ISY1, FAM229B, SCOC, SF3B5, KCTD8, RNASEH2C, SNX4, TSG101, CCDC28B, TCEAL9, NKAIN3, RPS13, MPHOSPH10, BRK1, AKIRIN1,
CFAP96, CENPS-CORT, TTC1, PPIL4, TMEM216, DNAJC1, MCRIP1, LENG1, NDUFB10, DYNC1LI1, HTRA2, COA6, CIAO2B, PBDC1, MRPL33, NDUFA11, NSA2, MND1, TIMM10, SMIM10L1, TAF3, TBCB, HPCAL4, UBE2B, R3HCC1
